Phenotype: thick mitral valve
Species: Mus musculus
Database: Mouse Genome Informatics, Mammalian Phenotype annotations of single-gene genotypes
Description: an increase in the ratio of the mitral valve wall thickness to the atrioventricular septum thickness
Identifier: MP:0010620
Synonyms: thick bicuspid valve; thick left atrioventricular valve; thick left AV valve; thickened bicuspid valve; thickened mitral valve
Parent terms: is a abnormal mitral valve morphology; is a thick atrioventricular valve
Child terms with annotated genes: thick mitral valve cusps (9)

Genes whose perturbation gives this phenotype (7):
- Galnt1 (polypeptide N-acetylgalactosaminyltransferase 1): Galnt1<tm1.1Jxm>/Galnt1<tm1.1Jxm> PMID:25615642
- Flna (filamin, alpha): Flna<Dilp2>/Y PMID:16825286
- Tnf (tumor necrosis factor): Tnf<Bpsm1>/Tnf<+> PMID:26195802
- Efna1 (ephrin A1): Efna1<tm1Jinc>/Efna1<tm1Jinc> PMID:20960543
- Arsb (arylsulfatase B): Arsb<tm1Cptr>/Arsb<tm1Cptr> PMID:12904606
- Hbegf (heparin-binding EGF-like growth factor): Hbegf<tm1.1Mek>/Hbegf<tm1.1Mek> PMID:12621152
- Tgfb2 (transforming growth factor, beta 2): Tgfb2<tm1Doe>/Tgfb2<tm1Doe> PMID:11390347

Further genes annotated to more specific terms (8):
- Dchs1 (dachsous cadherin related 1)
- Ntf3 (neurotrophin 3)
- Dock1 (dedicator of cytokinesis 1)
- Cybb (cytochrome b-245, beta polypeptide)
- Hey2 (hairy/enhancer-of-split related with YRPW motif 2)
- Foxm1 (forkhead box M1)
- Efnb2 (ephrin B2)
- Cxcr4 (C-X-C motif chemokine receptor 4)
